Transcription factor: Dif (Dorsal-related immunity factor)
Species: Drosophila melanogaster
Database: TFLink, small- and large-scale evidence

Targets (20):
Def, CG11841, nec, BomBc1, zen, DptA, Mtk, Bbd, BomS1, Ser7, BomBc3, Drs, GNBP-like3, BomS2, CecA1, CG16772, BomT3, AttA, SPE, CG4757
